# cataract 6 multiple types

Organism: Rattus norvegicus
Source: Rat Genome Database disease ontology annotations
Evidence codes: ISO sequence orthology; ISS sequence or structural similarity

A cataract that has material basis in heterozygous mutation in the EPHA2 gene on chromosome 1p36.

Genes annotated directly (1):
- Epha2 (Eph receptor A2): ISO from OMIM; ISO from ClinVar PMID:16199547; ISS from MouseDO

Identifier: DOID:0110229
Synonyms: age-cortical cataract 2; age-related cortical cataract 2; age-related cortical cataract 6; ARCC2; CTPP1; CTRCT6
Parent terms: is a autosomal dominant disease; is a cataract
